# positive regulation of prostaglandin biosynthetic process

Organism: Bos taurus
Source: Gene Ontology annotations
Aspect: biological process
Evidence codes: IEA electronic annotation

Any process that activates or increases the frequency, rate or extent of the chemical reactions and pathways resulting in the formation of prostaglandin.

Genes annotated directly: involved in, IEA (4):
PLA2G3, IL1B, PTGS2, CD74

Identifier: GO:0031394
Synonyms: positive regulation of prostaglandin anabolism; positive regulation of prostaglandin biosynthesis; positive regulation of prostaglandin formation; positive regulation of prostaglandin synthesis; up regulation of prostaglandin biosynthetic process; up-regulation of prostaglandin biosynthetic process
Parent terms: is a regulation of prostaglandin biosynthetic process; is a positive regulation of unsaturated fatty acid biosynthetic process
Regulates: positively regulates prostaglandin biosynthetic process
